# RFX5 (regulatory factor X5)

Organism: Homo sapiens
Source: ChEA3 tissue library, pancreas
Content: genes co-expressed with the factor in samples of this tissue

Co-expressed genes (300):
ZNF217, CCDC102A, PAK2, CKAP2, PPP2R5D, E2F3, CKAP5, TMPO, LMNB1, TRIM5, RFWD3, STIL, DHFR, HDGF, DIAPH3, UBQLN4, OPRL1, CAMKK2, ANKRD33B, ADARB1, KIF15, IGF2BP2, PRKX, GRK6, ULBP3,
IGF2BP3, CIT, CAP2, KIF14, CDC25B, EZH2, NCAPG, DLX4, RCC2, ODF2, DNA2, CDCA7L, HASPIN, SAE1, SKP2, EIF2S3, MCM6, EFTUD2, CCNE1, CNN2P9, MCM3, KIF24, USP28, NCAPD2, LMNB2,
RRP1B, TP53, PABPC1, CENPO, CKAP2L, SHC1, EPOP, BLM, DNMT1, DTL, LATS2, SRPK1, KIF18A, BUB1B, ASPM, CDK19, KIF11, INCENP, MCCC2, USP10, CABLES2, UHRF1, GINS1, PARPBP, BUB1,
KIF2C, PSRC1, NCAPG2, NEMP1, KNL1, E2F8, CDK16, TMEM221, RAD54L, NCAPH, CDC25A, RGS19, C18orf54, RYK, KIFC1, MCM10, LIN9, AC243687.1, HK1, CAVIN1, ADGRG6, BTN2A3P, NLN, ORC1, PLK4,
MCM7, NOB1, HNRNPA1P10, TYMS, ALDH4A1, HOMER3, PARP1, XPO5, NCAPD3, SPTLC1P1, PFAS, UNG, ECT2, DLGAP5, TRIP13, PPM1G, DAXX, NSD2, CEP170, CNOT6, SPAG5, MSH2, P2RX5, MYBL1, RP11-424C20.2,
CDCA7, SHCBP1, MCM2, NDC1, TTK, BRIP1, KIF20A, ZW10, HJURP, AURKA, MCIDAS, ACOT7, POGLUT3, CHAF1A, MTA2, SMC4, NUSAP1, PDCD11, CHEK1, SLC7A6, POLQ, KIF4A, COTL1, ZNF367, STOX1,
ATP11C, ATP5MF-PTCD1, ATIC, COLGALT1, ZNF815P, DCLRE1B, GJC1, PKN3, MGME1, TACC3, KIF20B, FIGNL1, PRC1, CCDC134, TOPBP1, CCNA2, NASP, CPNE2, CENPI, ANKRD27, CARM1, HIP1, FAM53A, PARP4P2, RP11-565P22.6,
RAD54B, RP11-312J18.5, RACGAP1, DHX33, GAS2L3, CNN2, RMI2, CSPG5, OSBPL1A, CDCA8, BCORL1, SMS, FLVCR2, TICRR, DROSHA, NFE2L3, WWC2, CDK2, CDCA2, SMARCD2, AHCY, EXO1, AIF1L, AMOTL2, PYGL,
RP11-575G13.2, PCYT1A, VIM, DNAAF5, ISL2, FMNL2, ZNF740, IL27RA, RP11-686D22.3, MAML1, GATA2, CCDC15, ANAPC1, ASXL1, NOLC1, SMC2, IPO9, GART, PSIP1, MELK, ZNF887P, ASIC1, EEF1A1, SEMA3C, SMARCAL1,
CENPA, NUP107, TPGS2, DEPDC1, CCDC77, NUF2, NDC80, WDHD1, STK26, AMER1, EHD1, RUMY1, ENTR1, NDE1, UTP14A, FANCI, SLC16A1, NEIL3, ARHGAP11A, COL6A4P1, SUFU, KNTC1, CENPH, GNRHR2P1, YBX1,
CORO1C, KMT5A, SPDYE12, MCM4, ARHGAP19, BRCA2, FAM220CP, CKS1BP3, TCF3, TAF4B, CIP2A, C1QL4, ZMYM1, ATAD2, MYC, PKP4, CDCA5, UCK2, TUBB, CDC25C, SYN2, RPA1, TGIF2, KIF23, NDST1,
KPNB1, TLR6, RBL1, DNMBP, CBL, ARMC7, RBM38, BCL2L12, NAT10, TMSB10, NFATC1, GEMIN5, KIF22, HNRNPA1P8, SLFN12, FNBP1, ESPL1, CHEK2, TIMELESS, NEMP2, RP11-520B13.8, ADAM11, HEATR1, SIX1, TRIM21
